NONMMUG025513
Mus musculus, miEAA, NPInter precursor

microRNAs (2):
- mmu-mir-23a
- mmu-mir-23b
